Organism: Gallus gallus
Source: singleCellBase
Tissue: Gonad

Markers, PMID 32268081 (5):
ACTA2, COL1A2, COL3A1, DCN, POSTN

Cell type: Interstitial cells, Gonad
Papers: Insights into Gonadal Sex Differentiation Provided by Single-Cell Transcriptomics in the Chicken Embryo
